Organism: Homo sapiens
Source: Orphanet rare diseases and associated genes

Associated genes (1):
- ACER3: disease-causing germline mutation(s), PMID:26792856

Disease: Alkaline ceramidase 3 deficiency
A rare genetic leukodystrophy characterized by infantile onset of stagnation and regression of motor and language development resulting in complete lack of communication and purposeful movement. Further neurological manifestations include truncal hypotonia, appendicular spasticity, dystonia, optic disc pallor, peripheral neuropathy, and neurogenic bladder. Patients also present multiple contractures, late-onset relative macrocephaly, short stature, and facial dysmorphism (including coarse facial features, sloping forehead, thick eyebrows, low-set ears, prominent nose, flat philtrum, and prominent lower lip). Brain imaging at advanced stages shows diffuse abnormal white matter signal and severe atrophy. Sural nerve biopsy reveals decreased myelination.
Identifier: ORPHA:502444
Parent terms: is a Leukodystrophy; is a Neurometabolic disease
